Organism: Arabidopsis thaliana
Source: Gene Ontology annotations
Aspect: biological process
Evidence codes: IDA direct assay

Genes annotated directly (1):
- GER1: acts upstream of or within, IDA PMID:10758496

GO term: L-fucose biosynthetic process
The chemical reactions and pathways resulting in the formation of L-fucose (6-deoxy-L-galactose).
Identifier: GO:0006005
Synonyms: L-fucose anabolism; L-fucose biosynthesis; L-fucose formation; L-fucose synthesis
Parent terms: is a fucose biosynthetic process; is a L-fucose metabolic process
